trioxsalen
Homo sapiens, DSigDB

Evidence: PubChem bioassay activity

Targets (2):
- CYP1A2 (cytochrome P450 family 1 subfamily A member 2)
- CYP3A4 (cytochrome P450 family 3 subfamily A member 4): Potency 3.9811 uM
